# LINC02157

Organism: Homo sapiens
Source: Enrichr library lncHUB lncRNA Co-Expression
Set type: genes whose expression correlates most with the named gene across public RNA-seq samples
Resource: https://amp.pharm.mssm.edu/lnchub/

Genes (100):
- SLC6A3 (solute carrier family 6 member 3)
- LEPROT (leptin receptor overlapping transcript)
- SNX29 (sorting nexin 29)
- KLHL36 (kelch like family member 36)
- SLC16A4 (solute carrier family 16 member 4)
- RORA (RAR related orphan receptor A)
- FZD4 (frizzled class receptor 4)
- FAT4 (FAT atypical cadherin 4)
- ZNF395 (zinc finger protein 395)
- DYNC2LI1 (dynein cytoplasmic 2 light intermediate chain 1)
- ARHGAP42 (Rho GTPase activating protein 42)
- SLC22A5 (solute carrier family 22 member 5)
- ARHGEF28 (Rho guanine nucleotide exchange factor 28)
- TTC28 (tetratricopeptide repeat domain 28)
- INSR (insulin receptor)
- TPK1 (thiamin pyrophosphokinase 1)
- CC2D2A (coiled-coil and C2 domain containing 2A)
- TM4SF18 (transmembrane 4 L six family member 18)
- RCBTB2 (RCC1 and BTB domain containing protein 2)
- TMEM140 (transmembrane protein 140)
- ASPA (aspartoacylase)
- SLCO4C1 (solute carrier organic anion transporter family member 4C1)
- WDFY3 (WD repeat and FYVE domain containing 3)
- SNRK (SNF related kinase)
- GALNT14 (polypeptide N-acetylgalactosaminyltransferase 14)
- CCDC148 (coiled-coil domain containing 148)
- HNF1B (HNF1 homeobox B)
- NR2F2 (nuclear receptor subfamily 2 group F member 2)
- TRABD2B (TraB domain containing 2B)
- GSAP (gamma-secretase activating protein)
- SYNE2 (spectrin repeat containing nuclear envelope protein 2)
- DYNC2I1 (dynein 2 intermediate chain 1)
- BLOC1S5 (biogenesis of lysosomal organelles complex 1 subunit 5)
- PREPL (prolyl endopeptidase like)
- RBPMS (RNA binding protein, mRNA processing factor)
- ENPEP (glutamyl aminopeptidase)
- ARSB (arylsulfatase B)
- FLT1 (fms related receptor tyrosine kinase 1)
- ARHGAP29 (Rho GTPase activating protein 29)
- SLC6A13 (solute carrier family 6 member 13)
- CYREN (cell cycle regulator of NHEJ)
- VCAM1 (vascular cell adhesion molecule 1)
- PRKAA2 (protein kinase AMP-activated catalytic subunit alpha 2)
- SLC16A12 (solute carrier family 16 member 12)
- ITGB8 (integrin subunit beta 8)
- CLTRN (collectrin, amino acid transport regulator)
- VPS13A (vacuolar protein sorting 13 homolog A)
- HAVCR1 (hepatitis A virus cellular receptor 1)
- MYOCOS (myocilin opposite strand)
- PLEKHA1 (pleckstrin homology domain containing A1)
- POFUT4 (protein O-fucosyltransferase 4)
- CLCN5 (Cl-/H+ antiporter 5)
- PKHD1 (PKHD1 ciliary IPT domain containing fibrocystin/polyductin)
- CRYZ (crystallin zeta)
- PPFIBP1 (PPFIB scaffold protein 1)
- SLC22A2 (solute carrier family 22 member 2)
- ZNF83 (zinc finger protein 83)
- WDR91 (WD repeat domain 91)
- ATM (ATM serine/threonine kinase)
- CREB5 (cAMP responsive element binding protein 5)
- SLC3A1 (solute carrier family 3 member 1)
- ALPK2 (alpha kinase 2)
- UGT2A3 (UDP glucuronosyltransferase family 2 member A3)
- ACAD11 (acyl-CoA dehydrogenase family member 11)
- BICC1 (BicC family RNA binding protein 1)
- PLEKHH2 (pleckstrin homology, MyTH4 and FERM domain containing H2)
- CCDC198 (coiled-coil domain containing 198)
- PAX2 (paired box 2)
- KLF8 (KLF transcription factor 8)
- NPHP3-ACAD11 (NPHP3-ACAD11 readthrough (NMD candidate))
- CDH6 (cadherin 6)
- ZNF611 (zinc finger protein 611)
- ITGA1 (integrin subunit alpha 1)
- KANSL1L (KAT8 regulatory NSL complex subunit 1 like)
- PKD2 (polycystin 2, transient receptor potential cation channel)
- MYO9A (myosin IXA)
- PPP2R3A (protein phosphatase 2 regulatory subunit B''alpha)
- CLIC4 (CLIC family member 4)
- PDZK1 (PDZ domain containing 1)
- FBXO16 (F-box protein 16)
- FBXO17 (F-box protein 17)
- NRP1 (neuropilin 1)
- EVC (EvC ciliary complex subunit 1)
- EPB41L4A (erythrocyte membrane protein band 4.1 like 4A)
- ITM2B (integral membrane protein 2B)
- CLK4 (CDC like kinase 4)
- POU3F3 (POU class 3 homeobox 3)
- ZNF320 (zinc finger protein 320)
- AGBL3 (AGBL carboxypeptidase 3)
- FAM149A (family with sequence similarity 149 member A)
- SLC28A1 (solute carrier family 28 member 1)
- IQUB (IQ motif and ubiquitin domain containing)
- CFLAR (CASP8 and FADD like apoptosis regulator)
- SEC14L6 (SEC14 like lipid binding 6)
- BIVM (basic, immunoglobulin-like variable motif containing)
- GALNT11 (polypeptide N-acetylgalactosaminyltransferase 11)
- DAB2 (DAB adaptor protein 2)
- TLR3 (toll like receptor 3)
- MTR (5-methyltetrahydrofolate-homocysteine methyltransferase)
- CNDP2 (carnosine dipeptidase 2)
